Organism: Homo sapiens
Source: TransmiR v3, ChIP-seq

Level 1: binding at a predicted promoter (354):
hsa-let-7a-3, hsa-let-7b, hsa-let-7c, hsa-mir-101-2, hsa-mir-10392, hsa-mir-10396a, hsa-mir-10525, hsa-mir-10526, hsa-mir-106b, hsa-mir-11401, hsa-mir-1184-1, hsa-mir-1193, hsa-mir-1197, hsa-mir-1200, hsa-mir-1208, hsa-mir-12115, hsa-mir-12118, hsa-mir-12119, hsa-mir-12122, hsa-mir-12128, hsa-mir-12133, hsa-mir-12136, hsa-mir-1226, hsa-mir-1228, hsa-mir-1231,
hsa-mir-1237, hsa-mir-1243, hsa-mir-1245b, hsa-mir-1255a, hsa-mir-125b-1, hsa-mir-125b-2, hsa-mir-126, hsa-mir-1289-1, hsa-mir-1293, hsa-mir-1296, hsa-mir-1302-10, hsa-mir-1302-5, hsa-mir-1302-8, hsa-mir-1305, hsa-mir-139, hsa-mir-141, hsa-mir-143, hsa-mir-145, hsa-mir-146a, hsa-mir-149, hsa-mir-151a, hsa-mir-153-1, hsa-mir-1537, hsa-mir-1538, hsa-mir-181c,
hsa-mir-181d, hsa-mir-1908, hsa-mir-190b, hsa-mir-1910, hsa-mir-1913, hsa-mir-1914, hsa-mir-193b, hsa-mir-200c, hsa-mir-203b, hsa-mir-211, hsa-mir-219a-1, hsa-mir-22, hsa-mir-221, hsa-mir-222, hsa-mir-2355, hsa-mir-23a, hsa-mir-23b, hsa-mir-24-1, hsa-mir-24-2, hsa-mir-25, hsa-mir-26b, hsa-mir-27a, hsa-mir-27b, hsa-mir-28, hsa-mir-299,
hsa-mir-29b-2, hsa-mir-29c, hsa-mir-3059, hsa-mir-30a, hsa-mir-3122, hsa-mir-3124, hsa-mir-3125, hsa-mir-3130-2, hsa-mir-3132, hsa-mir-3142, hsa-mir-3148, hsa-mir-3150b, hsa-mir-3155a, hsa-mir-3158-1, hsa-mir-3159, hsa-mir-3173, hsa-mir-3174, hsa-mir-3176, hsa-mir-3180-2, hsa-mir-3183, hsa-mir-3188, hsa-mir-3190, hsa-mir-3191, hsa-mir-3193, hsa-mir-3194,
hsa-mir-3196, hsa-mir-3197, hsa-mir-3198-1, hsa-mir-320b-2, hsa-mir-323a, hsa-mir-324, hsa-mir-329-1, hsa-mir-329-2, hsa-mir-330, hsa-mir-331, hsa-mir-335, hsa-mir-339, hsa-mir-33b, hsa-mir-342, hsa-mir-3605, hsa-mir-3610, hsa-mir-3614, hsa-mir-3619, hsa-mir-3646, hsa-mir-3648-2, hsa-mir-3650, hsa-mir-3652, hsa-mir-3657, hsa-mir-365a, hsa-mir-3660,
hsa-mir-3664, hsa-mir-3675, hsa-mir-3680-2, hsa-mir-3685, hsa-mir-378h, hsa-mir-378j, hsa-mir-379, hsa-mir-380, hsa-mir-3919, hsa-mir-3921, hsa-mir-3922, hsa-mir-3925, hsa-mir-3926-2, hsa-mir-3927, hsa-mir-3934, hsa-mir-3941, hsa-mir-3975, hsa-mir-411, hsa-mir-422a, hsa-mir-4252, hsa-mir-4258, hsa-mir-4259, hsa-mir-4260, hsa-mir-4265, hsa-mir-4266,
hsa-mir-4269, hsa-mir-4270, hsa-mir-4276, hsa-mir-4278, hsa-mir-4280, hsa-mir-4284, hsa-mir-4287, hsa-mir-4289, hsa-mir-4290, hsa-mir-4298, hsa-mir-4310, hsa-mir-4317, hsa-mir-4323, hsa-mir-4326, hsa-mir-4420, hsa-mir-4425, hsa-mir-4433a, hsa-mir-4439, hsa-mir-4449, hsa-mir-4452, hsa-mir-4462, hsa-mir-4465, hsa-mir-4470, hsa-mir-4472-1, hsa-mir-4477b,
hsa-mir-4479, hsa-mir-4483, hsa-mir-4493, hsa-mir-4496, hsa-mir-4499, hsa-mir-4500, hsa-mir-4505, hsa-mir-4507, hsa-mir-4511, hsa-mir-4517, hsa-mir-4518, hsa-mir-4522, hsa-mir-4530, hsa-mir-4537, hsa-mir-4538, hsa-mir-4539, hsa-mir-4632, hsa-mir-4635, hsa-mir-4640, hsa-mir-4645, hsa-mir-4648, hsa-mir-4652, hsa-mir-4655, hsa-mir-4659b, hsa-mir-4663,
hsa-mir-4669, hsa-mir-4670, hsa-mir-4672, hsa-mir-4676, hsa-mir-4691, hsa-mir-4703, hsa-mir-4708, hsa-mir-4710, hsa-mir-4711, hsa-mir-4726, hsa-mir-4733, hsa-mir-4734, hsa-mir-4736, hsa-mir-4737, hsa-mir-4749, hsa-mir-4756, hsa-mir-4758, hsa-mir-4761, hsa-mir-4763, hsa-mir-4776-2, hsa-mir-4787, hsa-mir-4793, hsa-mir-4794, hsa-mir-4796, hsa-mir-4801,
hsa-mir-4803, hsa-mir-483, hsa-mir-486-1, hsa-mir-489, hsa-mir-491, hsa-mir-492, hsa-mir-494, hsa-mir-495, hsa-mir-4999, hsa-mir-5004, hsa-mir-5009, hsa-mir-5088, hsa-mir-5094, hsa-mir-5186, hsa-mir-5188, hsa-mir-5191, hsa-mir-5197, hsa-mir-543, hsa-mir-548aq, hsa-mir-548c, hsa-mir-548j, hsa-mir-548m, hsa-mir-548q, hsa-mir-548u, hsa-mir-548v,
hsa-mir-548z, hsa-mir-550b-1, hsa-mir-551a, hsa-mir-554, hsa-mir-5584, hsa-mir-5587, hsa-mir-5590, hsa-mir-568, hsa-mir-5684, hsa-mir-5688, hsa-mir-5690, hsa-mir-5692c-2, hsa-mir-5696, hsa-mir-5700, hsa-mir-582, hsa-mir-584, hsa-mir-587, hsa-mir-601, hsa-mir-603, hsa-mir-604, hsa-mir-6076, hsa-mir-6081, hsa-mir-6090, hsa-mir-612, hsa-mir-6124,
hsa-mir-624, hsa-mir-629, hsa-mir-630, hsa-mir-636, hsa-mir-647, hsa-mir-648, hsa-mir-649, hsa-mir-6504, hsa-mir-6505, hsa-mir-6506, hsa-mir-6510, hsa-mir-6511a-2, hsa-mir-6512, hsa-mir-653, hsa-mir-661, hsa-mir-6715a, hsa-mir-6716, hsa-mir-6722, hsa-mir-6728, hsa-mir-6730, hsa-mir-6731, hsa-mir-6732, hsa-mir-6736, hsa-mir-6745, hsa-mir-6746,
hsa-mir-6759, hsa-mir-6762, hsa-mir-6769b, hsa-mir-6770-2, hsa-mir-6775, hsa-mir-6777, hsa-mir-6782, hsa-mir-6786, hsa-mir-6809, hsa-mir-6811, hsa-mir-6823, hsa-mir-6828, hsa-mir-6835, hsa-mir-6856, hsa-mir-6860, hsa-mir-6872, hsa-mir-6874, hsa-mir-6876, hsa-mir-6886, hsa-mir-6889, hsa-mir-6891, hsa-mir-6893, hsa-mir-7113, hsa-mir-7150, hsa-mir-718,
hsa-mir-758, hsa-mir-761, hsa-mir-7702, hsa-mir-7706, hsa-mir-7844, hsa-mir-7845, hsa-mir-7846, hsa-mir-7847, hsa-mir-7849, hsa-mir-7850, hsa-mir-7853, hsa-mir-7854, hsa-mir-7973-2, hsa-mir-8060, hsa-mir-8066, hsa-mir-8072, hsa-mir-8082, hsa-mir-8085, hsa-mir-874, hsa-mir-920, hsa-mir-93, hsa-mir-938, hsa-mir-944, hsa-mir-9898, hsa-mir-9902-1,
hsa-mir-9902-2, hsa-mir-9903, hsa-mir-9986, hsa-mir-99a

Level 2: binding at a promoter supported by high-throughput data (88):
- hsa-let-7a-2
- hsa-mir-100
- hsa-mir-1178
- hsa-mir-1227
- hsa-mir-1278
- hsa-mir-1290
- hsa-mir-1303
- hsa-mir-155
- hsa-mir-182
- hsa-mir-183
- hsa-mir-193a
- hsa-mir-194-1
- hsa-mir-203a
- hsa-mir-21
- hsa-mir-2117
- hsa-mir-215
- hsa-mir-2278
- hsa-mir-29a
- hsa-mir-29b-1
- hsa-mir-3134
- hsa-mir-3611
- hsa-mir-365b
- hsa-mir-3679
- hsa-mir-3910-2
- hsa-mir-4307
- hsa-mir-4435-1
- hsa-mir-4435-2
- hsa-mir-4451
- hsa-mir-4457
- hsa-mir-4458
- hsa-mir-4485
- hsa-mir-4498
- hsa-mir-4506
- hsa-mir-4512
- hsa-mir-4634
- hsa-mir-4657
- hsa-mir-4695
- hsa-mir-4725
- hsa-mir-4738
- hsa-mir-4750
- hsa-mir-4755
- hsa-mir-4769
- hsa-mir-4773-1
- hsa-mir-4795
- hsa-mir-4799
- hsa-mir-4804
- hsa-mir-544b
- hsa-mir-548d-1
- hsa-mir-548s
- hsa-mir-555
- hsa-mir-559
- hsa-mir-5692b
- hsa-mir-5702
- hsa-mir-583
- hsa-mir-586
- hsa-mir-6125
- hsa-mir-6132
- hsa-mir-614
- hsa-mir-616
- hsa-mir-639
- hsa-mir-640
- hsa-mir-6516
- hsa-mir-6726
- hsa-mir-6751
- hsa-mir-6766
- hsa-mir-6769a
- hsa-mir-6771
- hsa-mir-6772
- hsa-mir-6776
- hsa-mir-6789
- hsa-mir-6791
- hsa-mir-6802
- hsa-mir-6803
- hsa-mir-6804
- hsa-mir-6817
- hsa-mir-6825
- hsa-mir-6827
- hsa-mir-6843
- hsa-mir-6859-3
- hsa-mir-6866
- hsa-mir-6875
- hsa-mir-6892
- hsa-mir-7106
- hsa-mir-7109
- hsa-mir-711
- hsa-mir-760
- hsa-mir-7976
- hsa-mir-96

Transcription factor: JUNB (JunB proto-oncogene, AP-1 transcription factor subunit)
